# Korean hemorrhagic fever

Organism: Rattus norvegicus
Source: Alliance of Genome Resources disease annotations
Evidence codes: IEP expression pattern; IMP mutant phenotype

A hemorrhagic fever with renal syndrome that results in infection located in kidney, has material basis in Hantaan virus, which is transmitted by the eurasian field mouse, Apodemus agrarius, or has material basis in Seoul virus, which is transmitted by norwegian rat, Rattus norvegicus. The infection has symptom headache, has symptom back pain, has symptom abdominal pain, has symptom fever, has symptom chills, has symptom nausea, has symptom blurred vision, has symptom flushing of the face, has symptom redness of the eyes, has symptom rash, has symptom low blood pressure, has symptom acute shock, has symptom vascular leakage, and has symptom acute kidney failure, which can cause severe fluid overload.

Associated genes (2):
- Foxp3 (forkhead box P3): marker, IEP PMID:17878294
- Il2ra (interleukin 2 receptor subunit alpha): implicated, IMP PMID:17878294

Identifier: DOID:0050200
Parent terms: is a Hantavirus hemorrhagic fever with renal syndrome
